Mucopolysaccharidosis IV
Homo sapiens, Enrichr library DisGeNET

Set type: genes associated with a disease
Resource: https://www.disgenet.org

Genes (19):
APRT, COL10A1, COL2A1, COMP, CRTAP, FKBP14, GALNS, GLB1, GNPTG, NEK1, NPR2, P3H1, RMRP, RPL10, SLC13A1, SLC26A2, TAPT1, TRAPPC2, TRAPPC2B
